Disease: peri-implantitis
Species: Rattus norvegicus
Database: Alliance of Genome Resources disease annotations
Description: A peri-implant disease characterized by inflammation in the peri-implant mucosa and progressive loss of supporting bone.
Identifier: DOID:0070770
Synonyms: periimplantitis
Parent terms: is a peri-implant disease
Evidence codes: IEA electronic annotation

Associated genes (4):
- Ccl2 (C-C motif chemokine ligand 2): marker via orthology, IEA based on CCL2 (Hsa)
- Ccr2 (C-C motif chemokine receptor 2): marker via orthology, IEA based on CCR2 (Hsa)
- Ccl12 (C-C motif chemokine ligand 12): marker via orthology, IEA based on CCL2 (Hsa)
- Brinp3 (BMP/retinoic acid inducible neural specific 3): implicated via orthology, IEA based on BRINP3 (Hsa)
